microRNA set: GO0030170 pyridoxal phosphate binding
Species: Rattus norvegicus
Database: miEAA, miRWalk GO mature

microRNAs (1):
rno-miR-23a-3p
